SFPQ (splicing factor proline and glutamine rich) (part 1 of 3)
Homo sapiens, TFLink, small- and large-scale evidence

Targets (8712):
CHST8, PMM2, PDE4A, TESMIN, DENND6B, SLC24A5, WRAP53, KATNIP, NRXN2, MID2, CLK4, WASHC4, AEN, MEAK7, SHMT1, SP1, ZDHHC19, KLHL24, ZFTRAF1, CCNQ, ZNF471, ZNF674, CBR4, SYNE1, STN1,
LGALS4, CRYZL1, SEC24A, KIF19, UBA5, SLITRK2, FCMR, SEC23A, AHSA2P, GABRP, ERP29, ATXN2L, QPRT, ENKUR, FBXO8, KTN1, SLC43A2, ITSN2, SRSF6, STAU2, SPRTN, RBM12B, ZBTB35, ATG7, SPRED2,
MICALL2, AACS, ARPIN-AP3S2, RNPEP, SAMD4B, ARK2N, TMEM68, CRYGD, ADAMTS18, HTR3D, CUL9, TARDBP, LAMP1, RAD52, CMKLR1, MRGPRG, FAM153B, SOSTDC1, AKAP12, DHX9, USP42, URI1, CS, GUCA1B, IL6ST,
MICOS10, DR1, USP43, PCSK1N, BICD2, CPNE1, BROX, PCDH9, TXNDC5, MRM2, GABRA4, CXCL16, OR2AE1, ADGRG4, MX2, FBXL4, GCM1, LAMB3, AARS1, SPRR2F, SLC4A1AP, SKA3, NDUFS8, CCDC71L, CBARP,
NPM1, IDI1, PRRC2B, CORO1C, SUPT16H, UBXN2B, DOCK2, PIWIL3, TCF19, PLEKHA7, JCHAIN, PGS1, BRD3, SMIM15, MDS2, CCDC117, VHL, MARCHF10, RNF43, TCEANC, FOXP1, TMC7, PSMD8, PPM1B, SYVN1,
STRC, TMPRSS4, ZFPL1, RBCK1, COPG1, KRTCAP3, CTSS, SEPTIN2, TAFA2, DNM1L, BHLHE22, FAM234A, SPINK4, TERF2IP, USP22, SUCO, FMNL3, UQCC6, TMED3, EMC9, HYCC2, TBCA, ABCA13, PCIF1, CCAR1,
MMP21, USP36, MXRA8, SLC25A43, BTK, ERICH3, NME6, B4GALT7, C9orf153, ABCC8, PIK3CA, RUSC2, FAM161B, SLC25A48, TLK1, EXOC1, FPR3, FUNDC1, TNFRSF1A, LARS1, ITIH5, ZBTB48, SEM1, RNF222, SPMIP11,
EPHA10, DLG1, EIF2AK2, HOXD4, YWHAZ, ASB2, ATL2, FILIP1L, P3H2, POLR1B, SCGN, SEMA6D, UPF3B, MXI1, USP14, VPS37A, XRCC6, SNAP91, PCYOX1L, BAG6, RBM44, ABHD11, HK2, NDUFB8, PEX12,
CYSTM1, NRBF2, NCAPD2, TRIM46, TNC, IRF9, MESD, ZMYM2, EEF1AKMT3, ASPM, DGAT1, ATP5ME, IKZF5, RNMT, METTL23, KRR1, DPY19L2, ZDHHC1, MARCHF5, ZNF534, SLC4A7, POLD3, TMEM65, ZNF106, OR4Q2,
TDRD9, ANXA2, CECR2, MYNN, RBM42, UBE2V2, UCKL1, TUT4, FKBP15, INTS11, DDX41, FSCN1, GLCCI1, RAB15, RAD17, XPC, CNOT9, MECP2, ANTKMT, PRDM5, PHIP, FAM120A, CYP4F8, HEXIM1, ACVR2A,
SEL1L2, TIPE2, MOSPD3, UBE2D4, IL23A, LETM2, NOTCH4, ZNF844, PIH1D1, ERC1, NOS3, DDX23, DCLK1, TYW1B, SERPINI1, PCDH7, RPS16, PRADC1, CATSPERG, MEGF8, IL17RC, NAPA, CHCHD6, SPATS2, CNBD2,
DCN, COL24A1, CARMIL1, KIF1A, CROCC, CHRNA5, CPEB4, UMAD1, KCNJ14, NEO1, TRPM2, UBE2E2, MCF2L2, TLCD1, RBBP8NL, VAMP4, KALRN, CEMIP, CDKL3, MTCH2, C8orf82, GLDC, LSM4, AKAP6, LDLRAD3,
WDR62, SLC27A5, KIFAP3, CRELD2, VTA1, VWDE, USP5, ZNF440, SETD1A, CIAO2A, PRDM15, C12orf57, CNGA4, CCP110, SATB2, PCDHB13, FAM177A1, GOLGA4, HBM, ACAP3, SNRNP27, GART, TP53, TMEM71, NRIP2,
TASP1, UBR1, MVD, PTPN21, TRMT1, PSMB2, DDX59, IPO8, HSPA8, SNRPA1, NGF, SHC2, DENND2D, ADCY8, TMEM18, ST3GAL2, LAMB1, ZNF335, TRMT10C, PRKAR1A, CCDC183, PLCG2, CHERP, SLX9, PRKCH,
NBL1, ITGA8, YTHDF3, MOGAT2, PPP2R3C, FBXO22, TATDN2, SERPINB2, ZNF500, MEIKIN, TMPRSS11A, PTPRA, PRMT2, UST, GRIA2, TRPM8, DNAI1, HRG, FABP4, WDR91, ERVFRD-1, CYP7B1, ABL1, AKAP13, MYO3B,
ERGIC2, MAZ, MCCC1, PUM1, EPM2A, PPIP5K2, LBX2, SLC39A9, FNDC5, SGK3, IRGM, UNC45A, TTBK1, DIP2C, MEPCE, LARP1B, KRTAP23-1, ANAPC16, CEP70, SART3, C2orf42, PDGFRB, CHTF18, BNIP1, NFE2L3,
USP17L18, NICN1, SFMBT1, TPRN, TBX19, TAF9, OGFRL1, ZC4H2, TPPP, MAMSTR, PLP1, ERI3, KLF17, CELF1, REPIN1, RTBDN, OCEL1, MIDN, KIF2A, AP3S2, ADCY2, ZBTB1, RNPS1, YWHAB, DPYSL2,
ID2, ZFYVE26, GK3, GAN, CGB2, PTPMT1, PALB2, CMIP, GRIPAP1, CISD3, CTTN, COX4I1, SGMS1, PON1, SRC, LRRC72, YBX1, IL2RA, MRPL16, ZNF587B, HBZ, TBC1D30, STMN1, MEF2A, BLTP2,
ZNF606, TMEM126B, RRAGC, STX2, GOLIM4, KANSL1, BTBD6, EMG1, DEXI, UBE2O, RPRM, MTX1, PDAP1, NACC1, MTIF3, ALDH7A1, MYO1H, PRKD2, IL13RA2, PTPDC1, LCE5A, PRR7, TMEM168, ACTR5, ZNF879,
ATPAF1, PLEKHH1, CFL1, KCTD3, ASAP3, CNOT10, ESYT1, CYP51A1, FCHSD2, COQ6, CDC123, SLC22A4, ELP5, MRPL12, ZNF860, FASTKD3, HTD2, GRM4, CEP120, NCOR2, PRELID3B, DDX10, MCCD1, EPC2, GCC2,
CCDC124, MOBP, CIMAP1D, KGD4, TUBGCP5, CST3, TAL1, ACTR1B, NAPEPLD, NOB1, MYO18B, C1RL, NAIF1, ABCB8, CDK10, SOX11, PACSIN1, EPB41L5, IFI6, DDX49, NME3, PACS1, LDOC1, NEK10, KIF25,
ZMAT4, LNPK, TLL1, SDAD1, SEMA3A, ANKRD36B, XRCC5, ABCB6, NELL2, CSNK1G1, NHSL1, GLIPR1, GTF2IRD2B, PHACTR4, IVD, TTLL7, VPS28, MTRR, ZNF566, INTS13, HMGA2, MAPK14, SUGT1, LUC7L3, GTPBP3,
STK3, APCDD1, TSR2, PLCB4, ANAPC13, MZT2A, IGLV11-55, H3C1, RPAP3, PAXIP1, GMEB1, UBE2F-SCLY, LRRC19, SKAP2, NAP1L4, NXN, RPLP1, METAP1D, ZSCAN10, ZFP41, MRPL1, EPHB6, NABP1, ARHGEF25, NCBP1,
MMP16, PMEPA1, ALG5, TRAPPC4, RARG, GAB2, NUP133, HINT1, MIEF2, MAGOHB, KDM3B, RWDD2B, BRWD3, CNTRL, RABEPK, OIP5, PAG1, OR10G9, H3-3A, INTS8, FXN, C9orf40, CYP4B1, ZIC5, ZWILCH,
DNAAF2, RPL10L, ZC3H6, ZNF791, RPS5, LGALS3, PPP1R27, ABT1, LMLN, CREB3L2, TSHZ1, CCDC93, CCDC24, HNRNPU, MLEC, DYNLRB1, PODN, ZMYM3, CEP104, PCSK5, HPF1, ANO9, FRMD4A, LEMD2, SF1,
BUD23, VCPKMT, GATA2, RPS19BP1, LATS1, KCNQ3, TOR1A, DDX6, MTMR4, C2orf92, NECAB3, TAPBP, NTNG1, SLC26A3, TFIP11, EMSY, EIF4EBP2, NBPF11, PTPRK, CENPV, DDX50, TMEM87B, CNOT7, BCR, GDA,
VN1R2, RPTOR, AGPS, SLC12A2, HAPLN4, GLDN, UBE2N, INAVA, ITCH, PSMB9, ATOH7, AHCYL2, IMPDH2, ETV7, ERN1, NPC1L1, PRKG2, EXOC2, QPCT, IFIT3, UPK1B, RSF1, ZNF433, E2F7, CPB2,
CPLX2, TRAT1, NRDE2, ARHGEF2, FER, LACTB2, CCZ1B, FEM1B, GSPT2, NTAN1, ARF4, RNF149, SCNN1A, FAM220A, CDKAL1, ESRRG, MUC20, IFI30, DNAJC5B, C1orf198, DDX31, PRKAG2, TRPS1, HBP1, MYLK3,
HORMAD1, FGF11, VAPA, TMEM132C, PSAP, ADCY5, FASTKD1, GLP1R, TTC4, DENND4C, ITGA7, PPFIA2, CLNS1A, PGPEP1L, SYPL1, PNRC1, NRCAM, ME3, ALKBH7, RIMS2, FAM161A, BTN2A1, NSMF, RPLP0, PUS1,
EEPD1, NDUFAF5, CACFD1, PSMB7, E2F2, KIF18B, NEK1, CBX3, GNL3L, OR7C2, TTC39A, KICS2, ARHGEF7, UBXN4, INPP4B, ARPC4, ERICH5, PRKAG3, NPC1, MED22, TXNDC9, EFCC1, LRRC49, MSL2, COL4A3,
PHLDA3, F5, DYRK1A, RNF187, CNIH3, TMEM216, AATF, EIPR1, BTNL9, ADH6, BEND3, SH2D7, BAIAP3, GLIPR1L1, ARID2, DCAF13, RPL10A, KCNV1, OR13C5, TMEM62, HNF4A, ITSN1, MTF2, RPS15, TIA1,
DNAI2, C3orf18, AHI1, MYOCOS, IDH3B, SAMM50, MR1, RNF144A, CYB5R5, CELF3, IGLV1-47, ACVRL1, KLK9, UQCRB, ASGR2, NPFFR2, DEPTOR, SLC22A25, RP9, NDUFA11, CARD11, S100A6, USP3, ESD, PPP1R14B,
XPOT, DUSP1, ADCY9, MRPS15, GRIN2A, INSYN1, MRPL15, DSCR8, PPAN, KYAT1, KCNIP4, NUSAP1, MZT2B, ST6GAL1, CUEDC1, TRBC2, ACIN1, CRYM, FCRL3, PIEZO2, CIROP, PRR11, DHCR24, ATXN10, COPB2,
TM4SF20, RPGRIP1, CDH23, LRRC69, TMEM120A, SIVA1, PCNA, INTS9, ADAMTS8, PIMREG, C16orf54, PDIA5, SCN8A, NUP107, CUL4B, SHCBP1, TOX4, PTPN9, LEPROT, MRPS35, CTNS, UACA, PHF10, PSMA4, CCT2,
RYR3, LAS1L, ADAM23, RBM34, BLZF1, UPF3A, LIPA, ADGRG1, GNPTAB, TFAP2C, BEX5, SDF2L1, CCDC112, FAM3B, TMEM179B, ZNF99, CALB1, DCUN1D4, HSD11B2, BET1L, KDM2A, PBX1, FAM13C, TBX5, IRGQ,
FBXO5, C10orf53, TNFAIP8, OR51F2, ZSCAN5B, EXOSC7, DIDO1, UBXN8, FGL2, ZNF263, FLYWCH1, KRTAP1-3, PLEKHA4, NADSYN1, GRIA1, MRPS34, SPNS2, JAG2, NINJ1, RTEL1-TNFRSF6B, ADAT3, MAP3K11, TJAP1, RBBP4, CHCHD7,
NPAS2, PBXIP1, PTPN3, CCNB1IP1, FSD2, PNMA2, COL21A1, CD180, MED7, PABPC1, HBS1L, TAF7L, IQGAP1, LHX9, LARP1, CUL3, KIR2DL1, CLSTN3, SDSL, DDX56, GNAI3, ITGA4, TCAF1, ST8SIA1, PSME3,
KIAA1755, NCALD, GPR137C, DNAAF9, PICALM, RIT2, CD2BP2, WDR19, AUH, S100PBP, PLRG1, EFNA1, GJE1, SLC39A10, OSBPL3, DHX29, LDB2, RNF14, CRTC2, DYRK2, PDGFB, EZR, H1-10, ZNF680, MMADHC,
PM20D1, SOX3, PGBD3, UBE2S, DUSP28, AMMECR1, MORN1, OIT3, DDX5, CHN1, CDH8, ZSCAN5A, PHLDB1, TRIT1, UBE2D1, ALKBH4, MCM2, DDX53, CSAD, KMT2C, SOX12, SPMIP3, KIAA1328, PALS2, BCAS2,
NOCT, DENND3, ERN2, ACAD8, STMN3, CSMD2, LRRC58, ARL5A, OGFR, NUCLEOLIN, FICD, RUSC1, FAABTP, PTGR2, DVL2, ZBTB33, LAX1, REDIC1, RAB40C, ETV5, TMEM63A, TRMU, ARPIN, SRP9, NDUFS6,
DNAH14, ZNF736, LSM14B, GET1, ZNF219, RAB5A, ARHGEF28, ACTL7B, NAA25, GTPBP4, COTL1, SCAND1, KCTD19, SEH1L, FGFR3, ZHX1-C8orf76, CDC42SE1, IL19, ALDH1A1, COX10, ATN1, S100A7P3, UNC13B, MDP1, SPATS1,
SPDL1, MED17, STK36, PRM3, RRM2, RHOBTB1, POFUT4, ATF2, HERC3, CD200, TERF2, ATP6V1G2, IRS1, KANK1, RASAL1, ARPP21, ZFYVE28, TTPAL, DRC11, TMOD3, TGFB3, CLTA, OBSCN, DNAJC4, NAPSA,
HUWE1, RALA, HNRNPF, KDF1, BRPF3, NTRK2, DOCK9, TRIM29, JPT1, ACBD3, TTC23, CCNA1, INSIG1, PATJ, SSX1, METTL26, MTCH1, ATG16L1, NBPF12, RBBP6, HOOK2, ZNF141, DYRK3, DSN1, FANCL,
NID1, DPPA4, PEBP4, LRP5L, SPPL3, LHFPL3, SLC50A1, CTPS1, IFT22, RBM3, PSMB10, GSTM5, HPSE2, AGBL5, FGF20, ZNF654, FADD, SLC14A1, LRRIQ1, PHKB, DDX3X, FAM149B1, PPP1R16B, FAM3C, RCOR2,
MPV17L, DERPC, MS4A1, EMC6, PSMD5, CCDC180, FIG4, PITPNM3, ZSCAN4, PABIR3, FBH1, RPL41, ANGPT1, UBE2D2, SNRPG, PITPNB, DRC8, KIDINS220, MAPK10, PJA2, USP38, MUC15, DPY19L1, E2F3, CPSF2,
TRIM59, DRAXIN, ATL1, UFC1, RPS14, PPIL1, EML4, RNF139, SLC7A11, NARF, EBNA1BP2, CEP15, HMGN2, TNPO1, HLA-DMA, PID1, SPATS2L, HEATR1, FSBP, NEURL4, MIB1, RPS8, SNAPC1, SLC24A4, EIF4A3,
GLT6D1, DTWD2, ZNF75D, RAB11A, EGFLAM, PIK3C2B, CSF1R, RTN4RL1, RHOC, RALGPS1, NAP1L1, VBP1, SERPINA10, IGSF23, RSRP1, CCDC32, NEIL1, MSANTD3, KRIT1, DUS2, MPPED2, JUP, WDR36, DYNLT2, PIM3,
LASP1, NEK4, CTSW, KRTAP12-3, IAH1, BIN3, SLC4A2, MBOAT2, ZNF622, ZNF322, TDRD3, LY9, SIX5, XRCC1, VMO1, MBOAT7, H6PD, TAF8, OSBPL9, CCDC174, TUBA4B, ZNF425, GPR176, TRIB1, IPO11,
RABGAP1L, ZFAT, COQ10B, LIN52, CACNB3, NKAIN4, SEC11A, BCOR, PROSER2, LNX1, DCAF12, ITGA5, NDUFA10, INAFM1, CD2AP, AP1G1, SF3B2, COL16A1, CFAP100, PAK1, IMP3, TRAPPC2L, OSTC, MARCHF4, ZNF497,
ZMAT3, NUBP1, STPG2, ZNF292, PDZD2, NPIPB15, CEBPZ, CCNL1, GRAP2, RGS6, ZNF608, CCDC18, TM2D3, CAD, SPTSSB, POU2AF1, RPL15, MFGE8, CRIM1, HLA-DOA, BCAP29, SYNCRIP, NFASC, TM7SF2, ETS2,
PSMA6, KCNT1, MTFR1, TGOLN2, TACO1, DDX17, TTLL6, NIFK, COX11, KCNC2, ITFG2, CDH26, TLN2, FUT8, EEF1A1, HAUS4, HMGN5, H2BC17, HNRNPA0, TRAF2, ELF1, RSBN1L, LHFPL6, CCNJL, SNX16,
BEST3, SPMAP2L, G3BP2, TADA3, GUF1, NRG4, COL23A1, SSBP1, USP33, NCKAP5, RNF114, TEP1, PPP1R2, FCN3, CHD8, EFCAB3, DCK, BCKDHA, EML5, NFKBIA, TECR, RNFT1, DBNDD2, TREM1, APEX1,
LSAMP, TUBGCP3, EEF1AKMT4, METTL6, NBPF15, CCT8, SMPD4, TYSND1, VSNL1, AP2S1, ZNF775, SLC35F2, SEMA4C, LYPD3, ZNF669, PCDHGB2, COPA, SLC39A4, DCTN5, MAF1, MXD4, EFR3B, AKR1D1, PDCD2L, HHEX,
SH3RF2, GEMIN5, IL5, MARCKSL1, DCBLD2, ZNF841, LINS1, SVIL, WDR59, NR2C1, LRIF1, PTOV1, XPR1, RSAD2, RAC3, QTRT2, ABCD1, MIMS1, RPL5, PDZRN3, TMEM218, NPRL3, CDC25C, BFAR, AJUBA,
MYBPHL, OSBP2, CD72, PPCS, KCNH5, PRPF40A, MAG, DEPDC5, SLC25A13, H2BC15, BMERB1, IL36RN, RPS10-NUDT3, UQCRQ, PPP1R37, PCGF1, CLPS, TRAPPC10, CCNT2, FANCI, PARP8, SH3GL1, TTC7B, THRAP3, RNPC3,
NF2, C1orf35, SLC5A3, HSPA5, TAX1BP3, APBB2, NAT10, SSH3, RBM22, ADHFE1, MMACHC, CES2, DSCR4, ARGLU1, RMND5B, DOCK4, CFAP161, WDR12, LIPT1, SETDB1, ACSM2A, ATP9A, TSSK3, CDH13, OR2B6,
ETNK1, SLC15A3, BCAT2, ZNRF1, NTM, MCTP1, RASGRF1, WDR44, PYGO2, BLM, TRPM7, SYNGR3, ADAMTSL4, KRT81, NAGPA, DTWD1, REN, PCSK6, MS4A3, TRPV3, OCIAD1, AIF1L, LSM7, BRD4, DDIT4,
CCDC163, SPON2, RFESD, CCT5, CDK16, LITAF, RNF39, ARID4B, EFEMP2, PIP5KL1, SP7, POLR3H, SUN3, INTS3, DNAAF11, COG1, MAP4K3, TRAM1, PAK4, CLLU1-AS1, NTRK1, IFT46, ABCC1, CTC1, PHB2,
TRIM35, ZGLP1, RP1, POLH, FAM151B, RBM4, ADCYAP1, LMO3, ENTPD5, NTAQ1, SNX31, LRRC34, SCAI, RIPOR2, HRC, SPDYA, DAGLB, C18orf32, DMTN, RPL18, PCNX1, KDM5C, LIPK, ZNF800, ZNF562,
GAREM1, FMN2, ELMOD3, PLOD1, RBBP5, EFCAB7, NKTR, SLC25A10, MAPK4, PHF12, VRK1, RYBP, LRRC43, CEACAM7, ASIC1, CLEC4E, NADK, TRPA1, PSMA5, LTAP1, GLIS3, TMED6, TRBV23-1, SLC35E2B, DIP2A,
BMX, LAMTOR1, CLIP1, ITK, IGF2BP1, CYB5B, RBM24, YME1L1, CDC5L, NMNAT2, ALG6, FGD3, HECTD1, LTA4H, CDKN2C, RETREG1, ENOSF1, KPNA1, TRUB2, INTS10, KIF20B, RECQL5, MLPH, MAP6D1, SEMA7A,
BAP18, PASD1, ANGPTL2, CADPS, RCL1, BTG2, FAM43A, FAM47E, SMCHD1, DDAH2, RTL6, FOCAD, SLC20A1, LTN1, DCUN1D2, ZNF43, HK3, MFAP3, STRAP, ASB7, CALCB, CYP4F2, RSPH4A, FHL1, PLEKHB1,
PRPS1L1, PAWR, NCSTN, SLC25A14, TBC1D23, SOX7, C8orf33, NR2F2, EFHB, SUMF1, TTC21B, TMEM258, IFT80, SMYD4, RIC1, MORF4L1, ITPR1, GSTCD, COL28A1, CSNK1D, TMEM100, ANKRD37, METRNL, IFITM1, WDFY4,
TAF1L, NUDCD3, BUD13, METTL18, RNF212, YTHDC1, RIPK2, PODNL1, OSGIN2, NRG1, WDR1, RC3H1, UXT, H1-0, CFAP251, IER3, OCM, C9orf43, LRP3, BCAM, BTN2A2, TCIRG1, NBEAL2, DEGS1, DICER1,
SCO2, TNRC6A, TLX3, FEZ1, KRT7, CHRNA9, FAM227B, LRFN3, FBXO31, AP3M1, TOE1, CRCT1, SLC35G1, NRSN1, RIPK1, RBM18, WHAMM, DUT, CYP3A5, AZGP1, C1orf56, IDS, RNF182, IL1B, MARCOL,
DLST, FOS, PNLIPRP1, PLA2G5, C1orf87, DIO2, KLK7, NR2C2AP, NDFIP1, PGBD2, DMAC2L, TAMM41, MT1HL1, PPP1R13L, RGS10, CKLF, JKAMP, FBXW9, CD47, PLD4, PRAMEF19, CLN8, CCDC27, POLR3A, PGM2,
ACOT8, THNSL2, ERP27, SARNP, SPOPL, COPZ2, SLC16A6, SLC66A1, TSC22D3, MYPN, ANKRD6, CYB561D1, MAP6, MADD, PLEKHB2, MCRS1, GDE1, IDH3A, SEMA6C, NCAM2, SCAND3, SMU1, CERS3, SLC1A6, MFF,
TRBJ2-5, PEAK1, POLR1D, TPRG1, GDAP2, FKBP8, SPTY2D1, GPM6A, HAUS3, UBE2I, RIC3, CYP19A1, STK32C, AMN1, H4C1, CCT7, TREX1, TMA16, ZNF700, OR6V1, ECHS1, ZNF20, PRKCB, MORN5, RABEP2,
ELP6, CNMD, HNRNPA1, PCDHGB1, HOXA9, HPGDS, TRIM21, BRINP3, NOC2L, YJU2, TANK, POLR3E, TPD52, MFSD8, ZNF620, BRD10, NCDN, AASDH, EPC1, MDM4, ZNF770, SULT1E1, HJV, API5, ANLN,
NDUFB2, SRSF1, LAMTOR5, VILL, PFKP, BEND4, IFT43, ZNF324B, ADAT2, AMOTL2, AHCTF1, ATP4A, SRSF12, ACAP2, C6orf136, VPS26B, ZNF558, IL27, POLR1F, SLC34A1, TENT2, PTGFRN, RUFY1, PRXL2A, DMAP1,
PIP4P2, NOP58, PANK1, DHRS7B, EEF1AKMT4-ECE2, CAP1, PCBP2, ASDURF, CYBC1, WRN, CGRRF1, ZFP28, DCXR, FAM107A, GPNMB, PCDHGC4, DUSP11, POLM, ZC3H12A, EPS8, CNTNAP2, FAM241A, POLR1H, SELENOI, JUN,
NIBAN3, NR1H4, DPYS, EXOSC2, METTL25, TRAC, ADAM9, IFNE, L2HGDH, APMAP, MBIP, RNASE9, YIPF6, TMTC2, RIC8B, FANCC, ERBIN, SSNA1, POLN, SOX13, IMP4, BCL3, DUOX1, PGA3, RBM12,
SDHAF3, RCBTB2, PDE4C, SOCS6, PDE7B, WDR77, KLF6, YTHDF1, ATR, PPFIA4, CACNA1A, ZNF589, METTL22, CAMLG, PLAAT1, KIR3DL1, SOD2, MTMR14, FXYD3, RAB41, AMACR, SLC35D4, ZNF200, HMGN1, NAT9,
FAP, TMEM259, DCAF8, TUBA4A, MAP2K4, WWC1, ANKMY1, GNB2, NT5DC1, CSNK1E, ARHGEF19, KLHL35, AZI2, CFAP418, UCP3, SERTM1, ANKIB1, MAP3K1, MINDY2, CCDC12, SNX10, EMC3, HES2, ATP13A2, MAD2L2,
IFT74, PLBD2, REXO5, NUPR2, RGL4, PHYKPL, COBLL1, EPPIN, ABCF2, COLEC12, ZRANB3, GALNT6, GABRR2, OXSM, FSCN3, B4GALT4, TYRO3, IGLV5-45, SIRT6, MANSC1, PRG3, VAV3, CTSZ, GNAO1, PARP11,
ZFX, WDR26, UBXN6, ANKRD13C, KCTD5, TMEM44, EXD2, MGAT4A, SERINC5, STRN3, UNC5B, KITLG, AKAP19, KCNT2, CACNA1G, DTX3, SIRAL2, SCYL1, ACO2, NTRK3, TUBB4B, JAGN1, PDLIM7, CGREF1, FGF23,
IQANK1, PIK3CG, ELOVL4, UNC80, CTXN3, STXBP5L, TPST2, FPGS, EPS8L1, CNR1, TLR2, EHBP1L1, CAPN15, RBM7, SMG8, TAF1B, ZNF274, ZNF804A, KIF17, H2AX, MYC, NUP58, SCGB1A1, MFSD2B, HYKK,
PARD6B, XPA, ZNF506, LMF2, XYLT1, GFM2, MAPK7, PER1, NDUFA12, CD3G, SHPRH, MIS18BP1, BTBD9, C22orf39, CYP2S1, GRIP2, ESRRB, CSF3R, THAP4, ZNF423, FKBP2, C5orf47, WIPF1, ZNF576, PDK2,
CEP20, RGS9, CASD1, ZNF688, TSC22D4, TMEM72, H2AC20, ZNF248, ARF6, CFAP57, PDSS1, PTK2B, MFRP, TNFSF15, POT1, MECOM, SRFBP1, SLC24A3, SAAL1, NUDT9, FAM193B, BBS2, PXT1, TRBV25-1, FHL3,
LYPLAL1, TMEM244, ASPN, MRPL47, ETV2, RPS24, PDCD5, HIVEP1, AOC1, FAM117B, CCDC196, BPGM, ZNF513, CCDC57, RUNX1, SPECC1, ECE2, ST7, RBMS2, DDIT3, SCML1, ACKR4, RPS11, SLC7A7, RNF224,
MED13L, CYTH3, ZBTB41, MTIF2, ATP13A3, PATZ1, TRAJ31, TARS2, PLS1, YEATS2, PRLH, USH1C, LUC7L, AASS, CHMP7, QTGAL, SHPK, UBQLN1, ASZ1, MGAM, ACSL6, CCDC88C, VSIG10L, BIRC6, IMMP1L,
ACAD11, MAP2K2, CEP57, LRRC10B, CMYA5, CHN2, PSKH2, PRAC2, MSL3, CBX4, TRMT2A, TMEM256-PLSCR3, ZNF616, CCDC137, RAB8A, CIBAR1, FAM241B, HSP90AA1, APELA, CA5A, QNG1, ZNF461, UBC, ABR, DGKZ,
PKDREJ, SCAMP4, TAAR5, ATP10D, SLC22A23, KEAP1, TAOK1, GLIPR1L2, BATF2, CIMIP6, ENG, ERBB3, PHLDB2, SF3A2, DYNC2I2, PRKDC, ARHGAP9, DMXL2, ARL3, PPM1H, PSME3IP1, C8orf88, ALDH3B2, ERCC2, RAD1,
CD207, SOHLH2, NR2F1, GRPEL1, PDE9A, KDM5A, TIPRL, MARCHF11, COL20A1, PLEKHD1, AARSD1, UAP1, SLC39A13, EME1, SPG11, MC3R, GFOD2, USP2, CA12, GTF3A, HEXB, MPHOSPH10, GPR21, DRC9, TPD52L2,
DUSP6, ZNF518A, RMND1, ARHGAP10, BCL7C, SLC22A8, UBQLN2, S100A16, SAR1B, KCNB1, EIF3I, SEC63, GALNT2, WSB2, CFAP54, WDR47, PPP1R15B, PITPNC1, KAT8, MRFAP1L1, EXOSC8, AKT1S1, PLEKHH2, DAZAP2, ZNRF2,
CFAP298, RBBP7, LAP3, OR2L5, KPNB1, PTPRCAP, ASS1, ACAA1, PCSK1, TTC21A, SGIP1, GAK, OXCT1, IGF2BP2, KLHL27, STK31, HDAC9, CC2D1A, NOL6, SMC2, PLEKHO2, PLA1A, ZC3H18, H2AC4, ATP2B2,
PNISR, PAPPA, CDC42EP4, PAXX, LARP4, RNF168, ITGB6, PELO, HDHD5, STAG1, RASL12, LRRK2, CFDP1, PDP2, PRKAR1B, MBTPS1, ZNHIT6, ARL14EP, TOMM5, HTR4, RGS4, MCOLN1, BBIP1, INTS1, SLC25A46,
CLDN20, LPO, UPB1, HACD3, POLE3, EIF2A, OR5AP2, KCTD4, PYCR2, ZBED8, SERPINA3, RPL35A, SNU13, SLC17A2, SYCP2, NR2C2, CORT, NRDC, KCTD1, LDB1, TM4SF19, CAMK1D, PCNT, SSTR3, SETD9,
MRS2, EIF5A, SAMD14, PEX3, IFNL1, LMTK3, NISCH, SPACA6, NFIB, MYO19, DNAJC22, MTREX, PCLAF, GPIHBP1, PHAF1, ARB2A, PARK7, RBM26, PRKCSH, NCF2, MAPKAP1, CDNF, TUB, CDK6, FTCD,
YPEL2, CLASP1, GPRIN3, STARD10, RASL11B, FBXO42, PLA2G4E, CCT3, NOL11, PSD4, SLC26A8, CTNNA2, PLCZ1, RCC1, ITGAE, RNF32, ZBTB9, NIPBL, RRP1B, NOL9, MYMX, STOML2, PHACTR1, CHGA, CCS,
SYN3, TINF2, FAIM, BCL2, GOT2, CCDC40, KCNN4, SACK1E, ARMC5, GNA11, CNPY1, HSPG2, CEMP1, NCBP2L, PPIH, UBL7, FAM131B, ZNF644, GATC, DOLK, SPG21, ALAS1, LECT2, PPP2R2B, NAGLU,
POLR2A, HTRA1, SPINDOC, CSRNP2, CFB, CWF19L1, NCAM1, ATG5, FOXO3, ODAD4, GPSM2, CRIP2, PINK1, ANXA1, UGGT2, CCNF, GZMH, MTHFD1, C6orf62, SNX21, AKAP1, TRAV39, SIGLEC15, WDR27, IL16,
PFDN1, DCDC2, FOXL2, PTH2R, ABAT, EPHA7, LRRC17, TRIM28, GBGT1, CHRAC1, TJP2, CRB1, GTF2H3, ATP10A, NDUFS3, NLRC5, SARS1, SRGAP1, C8orf76, OLFML1, ZBTB3, ELOVL5, SRD5A2, MTA3, RALGAPB,
UPF2, RPS7, VPS53, ATXN7L1, MDGA1, OXR1, LRWD1, PHGDH, ICAM5, CTRC, NAA20, RNF111, PASK, FBRS, DSCC1, FAM78A, TBX1, HACL1, SLC38A11, KLHDC4, SLC25A25, PI4KB, GNA12, JTB, SPATA2,
SEMA3E, PHLPP2, IL17RA, DIAPH3, TBC1D10B, ENPP2, DDX19A, RNF212B, TNFRSF8, ECH1, SMIM7, UTP18, RNF145, RASA1, TRMT6, ZNF80, NMB, STRIP1, FABP12, KDM4B, SH2B2, C2CD3, SPTB, STAB2, ZNHIT2,
ARMC6, ID1, PPT1, MPZL2, CAPN5, PPP1R2B, C5orf24, AEBP1, RANBP6, CEP112, ZNF76, SSX3, MXD1, GGT1, TGDS, PTPRT, TRAJ38, TUBA1C, ZP3, KANSL1L, USP41P, PIN4, COMMD3-BMI1, JARID2, LRATD2,
GATA3, ARSG, PAM, RUBCNL, TK2, CYP4F3, MRPS6, NAV1, CARM1, GABPB1, CREB5, SLC35B2, CHSY1, CALHM2, MTMR1, PSENEN, BOC, DCTN4, C19orf47, PNKP, BLOC1S5-TXNDC5, ATG9A, DYNLRB2, POMP, ALOX5,
PARP4, NUP54, PSMD1, SUN1, NUDT14, DNAJA4, HGF, RXFP4, PUF60, FGD5, NEDD1, AKTIP, SYTL1, TXN, ATP5MK, SUZ12, SLC7A6, USP10, PLEKHF2, VLDLR, EIF2S2, VCP, USP21, NRSN2, THBS1,
S100Z, BKGD, AQP1, COPZ1, GARIN2, BDKRB1, NAA16, SEL1L, CRYGN, CEP43, IPO13, PDE4DIP, CCDC30, WDR11, ADNP, KLHL20, NSMAF, NPY2R, CSTF2T, SCN4B, SND1, TXNIP, GCC1, RPP25L, CPSF1,
MRPL27, NR1I2, ZNF382, CDX1, IQSEC1, GLIS2, MCM9, ADGRV1, COL5A1, DLEU1, RNF103, ASMTL, EIF1AD, ANOS1, LRRC46, LHCGR, FAM174B, RPL37, MROH2A, NEDD4, STRADA, SYT3, ABI2, DNALI1, OR1E2,
TUBB2B, UBE2W, ACLY, DHX30, TSPYL2, WDR87, RPL3, EXOC3, PXMP4, PNLIP, SLC41A1, TMEM39B, AMZ2, HPRT1, RNF19A, RBM41, DPP8, MAD1L1, ANAPC11, MKNK2, POLR2K, ENDOV, RAPGEF1, HARS2, INTS4,
BBS1, FAM24B, ABCA8, PRRG3, GZF1, RGL3, ATAD1, TRHDE, TMEM256, MED25, REXO4, PNO1, APBA1, ST6GALNAC4, WDHD1, ADIPOR1, COLQ, PRR14L, SESN2, SRGAP3, DNAJC19, CSNK1A1, FAM117A, ITGAV, SLC2A10,
CXXC1, ZNF280C, GNA14, FGFBP3, G3BP1, PRPF3, AKAP3, ZCCHC9, DNAH10, GAD2, PTPRM, ADARB1, KYNU, TTC9C, MFN2, TNFRSF14, RHBDF1, CRYGB, ZC3H14, IRAK1BP1, MRRF, PCSK4, SLC36A1, CIMIP2C, NLGN4X,
DPEP1, PHKG1, ABTB3, CNOT4, TBC1D12, UNC5C, LRRC70, FAM131A, DYNLT2B, NKAIN1, ULBP3, ZNF652, RBM14, FAM81A, PPFIA1, DAZAP1, GTF2F2, PRPSAP2, NFYC, GPN2, ZGPAT, BNIP2, RBM38, SH3BGR, FBXL6,
VGLL4, ATG13, EDEM1, EOLA2, TAF4, TRAJ46, SMARCD3, CCDC38, KPNA3, VPS45, PBX2, ENGASE, CNTLN, ZNF337, GPATCH2, KLK12, TTC16, SREK1, PDCD4, RFWD3, IMPDH1, RPL35, CYCS, CLP1, CT45A1,
ATP13A4, ADAM19, CARS2, VPS35L, EAPP, ADARB2, IQCC, BRD8, ZNF789, SLC38A2, PPARG, KLHL33, BLOC1S5, NAF1, DHRS13, PSPH, RDH13, FOXA1, SNRPF, HIPK2, ZNF723, PDIA4, PPIG, SYNPR, SIRPA,
SPOP, DBNDD1, HTRA2, ALKBH5, TET2, RPL12, ARL5B, KLHL7, SLC6A5, ANKRD45, MYO5C, WWTR1, CD164, PHC3, DIPK1B, HMCN1, USP48, PSPC1, ZNF835, NFRKB, MTRF1, ARHGAP39, COX20, SLFN13, TSKU,
BORCS5, DDX11, RNFT2, TPT1, P2RX5, ZNF213, TRIM56, ORC6, PPP1R18, ZDHHC17, NSD2, PEX10, NSDHL, TPGS2, GALT, MLIP, MANBAL, GLE1, IFITM10, TMED4, MAT2B, SLC2A9, RELL2, NEK6, TMEM229A,
ARHGEF40, ADAMTS19, SERTAD2, RTTN, DBF4B, EBAG9, FBLN7, TH, HELB, NCAPH, SPATA8, ERCC6L, DONSON, MSLN, TRIM36, BRD9, CXCL13, SFTPC, PROM2, POM121, HAL, KRT71, CPS1, C19orf81, RUBCN,
RPL4, CDH10, GCNT2, HSPB1, ARL6, FLCN, RLBP1, DHX15, TMED9, SSBP4, HMMR, COMMD10, PCSK2, ZFP1, MIPOL1, STC1, BTBD16, NSMCE1, RBM15, CUTC, PIEZO1, FBL, CYP20A1, MAGEB2, GMCL1,
COQ5, EIF2D, LPAR1, TFDP1, SPINK13, RAB10, CHCHD10, PABPC4, SPATA31D1, DOCK1, MAN1A2, OR4D1, CAPG, RP2, ADGRE5, RBM17, EEF2, SLC28A3, CLU, ATP6V1G2-DDX39B, DDX39B, LYSMD1, GNAS, SNX6, P2RY6,
TMEM260, MYL6, TIMP3, ZSWIM8, TRIAP1, TMEM108, PRR15, STUB1, NOXO1, CATSPERE, FKBP5, NECTIN2, NAB2, KANSL2, MPHOSPH6, PRORP, GARIN5A, APPL2, HNRNPDL, NFKBID, DPAGT1, PIP5K1A, TOP3B, PTDSS2, MBNL1,
OSGIN1, CDCA5, BBX, TENT4A, TMEM41A, ADAM11, MYH11, SUMO2, PSMD7, CCT4, PAN3, EP400P1, CDH12, ACOT13, ACSL5, ECHDC1, CEP78, AFG2B, ZNF34, BRPF1, GNS, TMEM38A, FNDC1, EGFL8, SLCO1A2,
NUP155, ENSA, FYTTD1, SOCS2, TRAF4, NOP9, PLEKHS1, MYOT, CRIPAK, NR1H2, KCNK2, HRH1, SLC9A1, ATAD3C, ZDBF2, DDX25, S100A14, CFTR, HARBI1, PRR23E, FAM217B, CEP72, SEC61B, CHRNA4, WARS1,
H2BC26, NEU1, SCARB1, PSMB3, AK4, NECAB1, WDR45, BAZ2A, PTPN2, PSMC1, SH3GLB1, TOX, NFKBIL1, IGDCC4, KRTCAP2, ADD2, ARID3C, NDUFA8, TOP2B, ACVR1C, PCDH20, PLEKHM3, CCAR2, IQCK, MPRIP,
DNAJC18, ZNF653, NUDT21, RAB5B, FLAD1, KIAA0319L, MANEAL, PMS1, XIRP1, BANF1, C19orf48P, UCK1, ZNF397, POTEF, ELOF1, AP1M1, ZNF419, CDKN1A, SAMD3, FCF1, PMP22, EIF4G1, DNTTIP1, CTH, TAF6,
CTSD, CAT, SCAP, DNMT3A, IGHA1, IGF1R, ZCCHC2, PHYHIPL, ADGRF3, MBD3, THAP7, SENP6, HYAL3, C11orf71, TEX13D, GALNT9, BANF2, MRM1, PIP4K2A, SLC22A17, BACE2, MIDEAS, MPDZ, SIRT1, SCN5A
